# Adrenal_gland (part 2 of 6)

Organism: Homo sapiens
Source: Enrichr library Jensen TISSUES
Set type: genes or proteins expressed in a tissue or cell type
Resource: http://tissues.jensenlab.org/

Genes, continued:
CHST2, CHST3, CHST7, CHST8, CHST9, CHSY1, CHSY3, CHTF18, CHTF8, CHTOP, CHUK, CHURC1-FNTB, CIAO1, CIAO2A, CIAO2B, CIAO3, CIAPIN1, CIART, CIB1, CIB2, CIB3, CIB4, CIBAR1, CIBAR2, CIC,
CIDEA, CIDEB, CIDEC, CIITA, CILK1, CILP, CILP2, CIMAP1A, CIMAP1B, CIMAP1C, CIMAP1D, CIMAP2, CIMAP3, CIMIP2A, CIMIP2B, CIMIP2C, CIMIP4, CIMIP6, CINP, CIP2A, CIPC, CIRBP, CIROZ, CIRSR, CISD1,
CISD2, CISD3, CISH, CIT, CITED2, CITED4, CIZ1, CKAP2, CKAP2L, CKAP4, CKAP5, CKB, CKLF, CKM, CKMT1A, CKMT1B, CKMT2, CKS2, CLASP1, CLASP2, CLASRP, CLBA1, CLCA2, CLCA4, CLCC1,
CLCF1, CLCN2, CLCN3, CLCN4, CLCN5, CLCN6, CLCN7, CLCNKA, CLCNKB, CLDN1, CLDN10, CLDN11, CLDN12, CLDN15, CLDN18, CLDN2, CLDN3, CLDN4, CLDN5, CLDN6, CLDN7, CLDN9, CLDND1, CLDND2, CLEC10A,
CLEC11A, CLEC12A, CLEC14A, CLEC16A, CLEC18A, CLEC18B, CLEC18C, CLEC1A, CLEC2B, CLEC2D, CLEC3A, CLEC3B, CLEC4A, CLEC4C, CLEC4D, CLEC4E, CLEC4M, CLEC7A, CLGN, CLHC1, CLIC1, CLIC2, CLIC4, CLIC5, CLIC6,
CLINT1, CLIP1, CLIP2, CLIP3, CLIP4, CLK2, CLK3, CLK4, CLMN, CLMP, CLN3, CLN5, CLN6, CLN8, CLNK, CLNS1A, CLOCK, CLP1, CLPB, CLPP, CLPSL2, CLPTM1, CLPTM1L, CLPX, CLRN1,
CLRN2, CLRN3, CLSTN1, CLSTN2, CLSTN3, CLTA, CLTB, CLTC, CLTCL1, CLTRN, CLU, CLUH, CLUL1, CLVS1, CLVS2, CLXN, CLYBL, CMAS, CMBL, CMC1, CMC2, CMC4, CMIP, CMKLR1, CMKLR2,
CMPK1, CMPK2, CMSS1, CMTM1, CMTM2, CMTM3, CMTM4, CMTM6, CMTM7, CMTM8, CMTR1, CMTR2, CMYA5, CNBD1, CNBD2, CNBP, CNDP2, CNEP1R1, CNGA2, CNGA4, CNGB1, CNIH1, CNIH2, CNIH3, CNIH4,
CNKSR1, CNKSR2, CNKSR3, CNN1, CNN2, CNN3, CNNM1, CNNM2, CNNM3, CNNM4, CNOT1, CNOT10, CNOT11, CNOT12, CNOT2, CNOT3, CNOT4, CNOT6, CNOT6L, CNOT7, CNOT8, CNOT9, CNP, CNPPD1, CNPY1,
CNPY2, CNPY3, CNPY4, CNR1, CNR2, CNRIP1, CNST, CNTD1, CNTF, CNTFR, CNTLN, CNTN1, CNTN2, CNTN3, CNTN5, CNTN6, CNTNAP1, CNTNAP2, CNTNAP3, CNTNAP3B, CNTNAP4, CNTNAP5, CNTRL, CNTROB, COA1,
COA3, COA4, COA5, COA6, COA7, COASY, COBL, COBLL1, COCH, COG1, COG2, COG3, COG4, COG5, COG6, COG7, COG8, COIL, COL10A1, COL11A1, COL12A1, COL14A1, COL15A1, COL16A1, COL17A1,
COL18A1, COL19A1, COL1A1, COL1A2, COL20A1, COL21A1, COL22A1, COL23A1, COL24A1, COL25A1, COL27A1, COL28A1, COL3A1, COL4A1, COL4A2, COL4A3, COL4A4, COL4A5, COL4A6, COL5A1, COL5A2, COL5A3, COL6A1, COL6A2, COL6A3,
COL6A6, COL7A1, COL8A1, COL9A2, COL9A3, COLEC10, COLEC11, COLEC12, COLGALT1, COLGALT2, COMMD1, COMMD10, COMMD2, COMMD3, COMMD4, COMMD5, COMMD6, COMMD7, COMMD8, COMMD9, COMP, COMT, COMTD1, COP1, COPA,
COPB1, COPB2, COPE, COPG1, COPG2, COPRS, COPS2, COPS3, COPS4, COPS5, COPS6, COPS7A, COPS7B, COPS8, COPS9, COPZ1, COPZ2, COQ10A, COQ10B, COQ2, COQ3, COQ4, COQ5, COQ6, COQ7,
COQ8A, COQ8B, COQ9, CORO1A, CORO1B, CORO1C, CORO2A, CORO2B, CORO6, CORO7-PAM16, COTL1, COX10, COX11, COX14, COX15, COX16, COX17, COX18, COX20, COX4I1, COX4I2, COX5A, COX5B, COX6A1, COX6A1P2,
COX6B1, COX6C, COX7A1, COX7A2, COX7A2L, COX7B, COX7C, COX8A, COXFA4, COXFA4L2, COXFA4L3, CP, CPA1, CPA2, CPA3, CPA4, CPA5, CPAMD8, CPAP, CPB1, CPB2, CPD, CPE, CPEB1, CPEB2,
CPEB3, CPEB4, CPED1, CPLANE1, CPLANE2, CPLX1, CPLX2, CPM, CPN1, CPN2, CPNE1, CPNE2, CPNE3, CPNE4, CPNE5, CPNE6, CPNE7, CPNE8, CPNE9, CPOX, CPPED1, CPQ, CPS1, CPSF1, CPSF2,
CPSF3, CPSF4, CPSF4L, CPSF6, CPSF7, CPT1A, CPT1B, CPT1C, CPT2, CPTP, CPVL, CPXM1, CPXM2, CR2, CRABP1, CRABP2, CRACD, CRACDL, CRACR2A, CRACR2B, CRADD, CRAMP1, CRAT, CRBN, CRCP,
CREB1, CREB3, CREB3L1, CREB3L2, CREB3L3, CREB3L4, CREBBP, CREBL2, CREBRF, CREBZF, CREG1, CRELD1, CRELD2, CREM, CRH, CRHBP, CRHR2, CRIM1, CRIP1, CRIP2, CRIP3, CRIPAK, CRIPT, CRIPTO, CRISP2,
CRISPLD1, CRISPLD2, CRK, CRKL, CRLF1, CRLF3, CRLS1, CRMP1, CRNKL1, CRNN, CROCC, CROT, CRP, CRPPA, CRTAC1, CRTAM, CRTAP, CRTC1, CRTC2, CRTC3, CRX, CRY1, CRY2, CRYAB, CRYBA2,
CRYBB3, CRYBG1, CRYBG2, CRYBG3, CRYGN, CRYGS, CRYL1, CRYM, CRYZ, CRYZL1, CS, CSAD, CSDC2, CSDE1, CSE1L, CSF1, CSF1R, CSF2RA, CSF2RB, CSF3, CSF3R, CSGALNACT1, CSGALNACT2, CSK, CSKMT,
CSMD2, CSMD3, CSNK1A1, CSNK1A1L, CSNK1D, CSNK1E, CSNK1G1, CSNK1G2, CSNK1G3, CSNK2A1, CSNK2A2, CSNK2B, CSPG4, CSPG5, CSPP1, CSRNP1, CSRNP2, CSRNP3, CSRP1, CSRP2, CST1, CST2, CST3, CST4, CST5,
CST6, CST7, CST8, CST9, CSTA, CSTB, CSTF1, CSTF2, CSTF2T, CSTF3, CSTPP1, CT45A1, CT45A2, CT45A5, CT47A12, CT47A2, CT47B1, CT83, CTAGE1, CTAGE4, CTAGE8, CTAGE9, CTBP1, CTBP2, CTBS,
CTC1, CTCF, CTDNEP1, CTDP1, CTDSP1, CTDSP2, CTDSPL, CTDSPL2, CTF1, CTH, CTHRC1, CTIF, CTNNA1, CTNNA2, CTNNA3, CTNNAL1, CTNNB1, CTNNBIP1, CTNNBL1, CTNND1, CTNND2, CTNS, CTPS1, CTPS2, CTR9,
CTRC, CTRL, CTSA, CTSB, CTSC, CTSD, CTSF, CTSG, CTSH, CTSK, CTSL, CTSS, CTSV, CTSW, CTSZ, CTTN, CTTNBP2, CTTNBP2NL, CTU2, CTXN1, CUBN, CUEDC1, CUEDC2, CUL1, CUL2,
CUL3, CUL4A, CUL4B, CUL5, CUL7, CUL9, CUTA, CUTC, CUX2, CWC22, CWC25, CWC27, CWF19L1, CWF19L2, CWH43, CX3CL1, CX3CR1, CXADR, CXCL1, CXCL10, CXCL11, CXCL12, CXCL13, CXCL14, CXCL16,
CXCL2, CXCL5, CXCL8, CXCL9, CXCR1, CXCR2, CXCR3, CXCR4, CXCR5, CXCR6, CXorf38, CXorf58, CXXC1, CXXC4, CXXC5, CYB561, CYB561A3, CYB561D1, CYB561D2, CYB5A, CYB5B, CYB5D1, CYB5D2, CYB5R1, CYB5R2,
CYB5R3, CYB5R4, CYB5R5, CYBA, CYBB, CYBC1, CYBRD1, CYC1, CYCS, CYFIP1, CYFIP2, CYGB, CYLC1, CYLD, CYP11A1, CYP11B1, CYP11B2, CYP17A1, CYP19A1, CYP1A1, CYP1B1, CYP20A1, CYP21A2, CYP24A1, CYP26B1,
CYP27A1, CYP2B6, CYP2C19, CYP2C8, CYP2C9, CYP2D6, CYP2E1, CYP2R1, CYP2U1, CYP2W1, CYP39A1, CYP3A4, CYP3A5, CYP46A1, CYP4B1, CYP4F11, CYP4F12, CYP4F2, CYP4F22, CYP4F3, CYP4V2, CYP4X1, CYP4Z1, CYP51A1, CYP7B1,
CYREN, CYRIA, CYRIB, CYSLTR1, CYSLTR2, CYSRT1, CYSTM1, CYTH1, CYTH2, CYTH3, CYTH4, CYTIP, CYTL1, CYYR1, CZIB, D2HGDH, D3DNK7, D6RB28, D6REZ9, D6RHG8, DAAM1, DAAM2, DAB1, DAB2, DAB2IP,
DACH1, DACH2, DACT1, DACT2, DACT3, DAD1, DAG1, DAGLA, DAGLB, DALRD3, DAND5, DAO, DAOA, DAP, DAP3, DAPK1, DAPK2, DAPK3, DAPL1, DAPP1, DARS1, DARS2, DAZAP1, DAZAP2, DBF4,
DBF4B, DBH, DBI, DBN1, DBNDD1, DBNDD2, DBNL, DBP, DBR1, DBT, DBX1, DCAF1, DCAF10, DCAF11, DCAF12, DCAF12L1, DCAF12L2, DCAF13, DCAF15, DCAF16, DCAF17, DCAF4, DCAF4L2, DCAF5, DCAF6,
DCAF7, DCAF8, DCAF8L1, DCAKD, DCBLD1, DCBLD2, DCC, DCD, DCDC1, DCDC2, DCDC2C, DCHS1, DCK, DCLK1, DCLK2, DCLK3, DCLRE1A, DCLRE1C, DCN, DCP1B, DCP2, DCPH1, DCPS, DCST1, DCSTAMP,
DCTD, DCTN1, DCTN2, DCTN3, DCTN4, DCTN5, DCTN6, DCTPP1, DCUN1D1, DCUN1D2, DCUN1D3, DCUN1D4, DCUN1D5, DCX, DCXR, DDA1, DDAH1, DDAH2, DDB1, DDB2, DDC, DDHD1, DDHD2, DDI1, DDI2,
DDIAS, DDIT3, DDIT4, DDIT4L, DDO, DDOST, DDR2, DDRGK1, DDT, DDTL, DDX1, DDX10, DDX17, DDX18, DDX19A, DDX19B, DDX20, DDX21, DDX23, DDX24, DDX25, DDX27, DDX28, DDX31, DDX39A,
DDX39B, DDX3X, DDX3Y, DDX4, DDX41, DDX42, DDX43, DDX46, DDX47, DDX49, DDX5, DDX50, DDX51, DDX52, DDX53, DDX54, DDX55, DDX56, DDX59, DDX6, DDX60, DDX60L, DEAF1, DECR1, DECR2,
DEDD, DEDD2, DEF6, DEF8, DEFA1, DEFA1B, DEFA3, DEFB108B, DEFB112, DEFB114, DEFB115, DEFB116, DEFB118, DEFB119, DEFB121, DEFB124, DEFB125, DEFB129, DEFB131A, DEFB133, DEGS1, DEK, DELE1, DEMA1, DENND10,
DENND1A, DENND1B, DENND1C, DENND2A, DENND2B, DENND2C, DENND2D, DENND3, DENND4A, DENND4B, DENND4C, DENND5A, DENND5B, DENND6A, DENND6B, DENR, DEPDC1, DEPDC1B, DEPDC4, DEPDC5, DEPDC7, DEPP1, DEPTOR, DERA, DERL1,
DERL2, DERL3, DES, DESI1, DESI2, DET1, DEUP1, DEXI, DFFA, DFFB, DGAT1, DGAT2, DGAT2L6, DGCR2, DGCR6, DGCR6L, DGCR8, DGKA, DGKB, DGKD, DGKE, DGKH, DGKQ, DGKZ, DGLUCY,
DGUOK, DHAS1, DHCR24, DHCR7, DHDDS, DHFR, DHFR2, DHH, DHODH, DHPS, DHRS1, DHRS11, DHRS12, DHRS13, DHRS2, DHRS3, DHRS4, DHRS4L2, DHRS7, DHRS7B, DHRS7C, DHRS9, DHRSX, DHTKD1, DHX15,
DHX16, DHX29, DHX30, DHX32, DHX33, DHX34, DHX35, DHX36, DHX37, DHX38, DHX40, DHX57, DHX58, DHX8, DHX9, DIABLO, DIAPH1, DIAPH2, DIAPH3, DICER1, DIDO1, DIMT1, DIO2, DIP2A, DIP2B,
DIP2C, DIP2C-AS1, DIPK1A, DIPK1B, DIPK1C, DIPK2A, DIPK2B, DIRAS1, DIRAS2, DIRAS3, DIS3, DIS3L, DIS3L2, DISC1, DISP1, DISP2, DISP3, DIXDC1, DKC1, DKFZP666M039, DKFZP667F0711, DKFZP779J2370, DKK1, DKK2, DKK3,
DKK4, DLAT, DLC1, DLD, DLEC1, DLEU1, DLG1, DLG2, DLG3, DLG4, DLG5, DLGAP1, DLGAP2, DLGAP4, DLK1, DLL1, DLL3, DLL4, DLST, DLX1, DLX2, DLX3, DLX4, DLX5, DLX6,
DMAC1, DMAC2, DMAC2L, DMAP1, DMBX1, DMC1, DMD, DMGDH, DMKN, DMP1, DMPK, DMRT1, DMRT2, DMRT3, DMRTA1, DMRTA2, DMRTB1, DMRTC2, DMTF1, DMTN, DMWD, DMXL1, DMXL2, DNA2, DNAAF1,
DNAAF10, DNAAF11, DNAAF2, DNAAF3, DNAAF5, DNAAF6, DNAAF9, DNAH1, DNAH10, DNAH11, DNAH12, DNAH14, DNAH17, DNAH5, DNAH6, DNAH7, DNAH8, DNAH9, DNAI1, DNAI3, DNAI4, DNAI7, DNAJA1, DNAJA2, DNAJA3,
DNAJA4, DNAJB1, DNAJB11, DNAJB12, DNAJB14, DNAJB2, DNAJB4, DNAJB5, DNAJB6, DNAJB7, DNAJB8, DNAJB9, DNAJC1, DNAJC10, DNAJC11, DNAJC12, DNAJC13, DNAJC14, DNAJC15, DNAJC16, DNAJC17, DNAJC18, DNAJC19, DNAJC2, DNAJC21,
DNAJC22, DNAJC24, DNAJC25, DNAJC25-GNG10, DNAJC27, DNAJC28, DNAJC3, DNAJC30, DNAJC4, DNAJC5, DNAJC6, DNAJC7, DNAJC8, DNAJC9, DNAL1, DNAL4, DNALI1, DNASE1, DNASE1L1, DNASE1L2, DNASE1L3, DNASE2, DNER, DNHD1, DNLZ,
DNM1, DNM1L, DNM2, DNM3, DNMBP, DNMT1, DNMT3A, DNMT3B, DNMT3L, DNPEP, DNPH1, DNTTIP1, DNTTIP2, DOC2A, DOCK1, DOCK10, DOCK11, DOCK2, DOCK3, DOCK4, DOCK5, DOCK6, DOCK7, DOCK8, DOCK8-AS1,
DOCK9, DOHH, DOK1, DOK2, DOK3, DOK4, DOK5, DOK6, DOK7, DOLK, DOLPP1, DOP1A, DOP1B, DORIP1, DOT1L, DPAGT1, DPCD, DPEP1, DPEP2, DPEP3, DPF2, DPF3, DPH1, DPH2, DPH3,
DPH5, DPH6, DPH7, DPM1, DPM2, DPM3, DPP10, DPP4, DPP6, DPP7, DPP8, DPP9, DPPA2, DPPA4, DPPA5, DPT, DPY19L1, DPY19L2, DPY19L3, DPY19L4, DPY30, DPYD, DPYS, DPYSL2, DPYSL3,
DPYSL4, DPYSL5, DQX1, DR1, DRAM1, DRAM2, DRAP1, DRAXIN, DRC1, DRC10, DRC11, DRC12, DRC2, DRC3, DRC4, DRC5, DRC7, DRC8, DRC9, DRD1, DRD2, DRG1, DRG2, DRGX, DRICH1,
DROSHA, DRP2, DSC1, DSC2, DSC3, DSCC1, DSCR8, DSE, DSG1, DSG2, DSG3, DSG4, DSN1, DSP, DSPP, DST, DSTN, DSTYK, DTD1, DTD2, DTHD1, DTL, DTNA, DTNB, DTNBP1,
DTWD1, DTWD2, DTX1, DTX2, DTX3, DTX3L, DTX4, DTYMK, DUOX1, DUOXA1, DUOXA2, DUS1L, DUS2, DUS3L, DUS4L, DUSP1, DUSP10, DUSP11, DUSP12, DUSP13B, DUSP14, DUSP15, DUSP16, DUSP18, DUSP19,
DUSP2, DUSP22, DUSP23, DUSP26, DUSP28, DUSP3, DUSP4, DUSP5, DUSP6, DUSP7, DUSP8, DUSP9, DUT, DVL1, DVL2, DVL3, DYDC1, DYDC2, DYM, DYNC1H1, DYNC1I1, DYNC1I2, DYNC1LI1, DYNC1LI2, DYNC2H1,
DYNC2I1, DYNC2I2, DYNC2LI1, DYNLL1, DYNLL2, DYNLRB1, DYNLRB2, DYNLT1, DYNLT2B, DYNLT3, DYNLT5, DYRK1A, DYRK1B, DYRK2, DYRK3, DYRK4, DYSF, DZANK1, DZIP1, DZIP1L, DZIP3, E2F1, E2F2, E2F3, E2F4,
E2F5, E2F6, E4F1, E7EMW9, E7EN36, E7ENT1, E7ENX8, E7EP86, E7EPV4, E7EQL1, E7ER63, E9PAM4, E9PJI5, EAF1, EAF2, EAPP, EARS2, EBAG9, EBF1, EBF4, EBI3, EBNA1BP2, EBP, EBPL, ECD,
ECE1, ECE2, ECEL1, ECH1, ECHDC1, ECHDC2, ECHDC3, ECHS1, ECI1, ECI2, ECM1, ECM2, ECPAS, ECRG4, ECSIT, ECT2, ECT2L, EDA, EDA2R, EDAR, EDARADD, EDC3, EDC4, EDDM3B, EDEM1,
EDEM2, EDEM3, EDF1, EDIL3, EDN1, EDN3, EDNRA, EDNRB, EDRF1, EEA1, EED, EEF1A1, EEF1A2, EEF1AKMT1, EEF1AKMT2, EEF1AKMT3, EEF1B2, EEF1D, EEF1E1, EEF2, EEF2K, EEF2KMT, EEFSEC, EEIG1, EEIG2,
EEPD1, EFCAB10, EFCAB11, EFCAB12, EFCAB13, EFCAB14, EFCAB3, EFCAB5, EFCAB6, EFCAB7, EFCAB8, EFCC1, EFEMP1, EFEMP2, EFHC1, EFHC2, EFHD1, EFHD2, EFL1, EFNA1, EFNA2, EFNA4, EFNA5, EFNB1, EFNB2,
EFNB3, EFR3A, EFR3B, EFS, EFTUD2, EGF, EGFL7, EGFL8, EGFLAM, EGFR, EGLN1, EGLN3, EGR1, EGR2, EGR3, EGR4, EHBP1, EHBP1L1, EHD1, EHD2, EHD3, EHD4, EHF, EHHADH, EHMT1,
EI24, EID2, EID2B, EIF1, EIF1AD, EIF1AX, EIF1AY, EIF1B, EIF2A, EIF2AK1, EIF2AK2, EIF2AK3, EIF2AK4, EIF2B1, EIF2B2, EIF2B3, EIF2B4, EIF2B5, EIF2D, EIF2S1, EIF2S2, EIF2S3, EIF2S3B, EIF3A, EIF3B,
EIF3C, EIF3CL, EIF3D, EIF3E, EIF3F, EIF3G, EIF3H, EIF3I, EIF3J, EIF3K, EIF3L, EIF3M, EIF4A1, EIF4A2, EIF4A3, EIF4B, EIF4E, EIF4E1B, EIF4E2, EIF4E3, EIF4EBP1, EIF4EBP2, EIF4EBP3, EIF4ENIF1, EIF4G1,
EIF4G2, EIF4G3, EIF4H, EIF5, EIF5A, EIF5A2, EIF5B, EIF6, EIPR1, ELAC1, ELAC2, ELANE, ELAPOR1, ELAPOR2, ELAVL1, ELAVL2, ELAVL3, ELAVL4, ELF1, ELF2, ELF4, ELK1, ELK3, ELK4, ELL,
ELL2, ELL3, ELMO1, ELMO2, ELMO3, ELMOD1, ELMOD2, ELMOD3, ELN, ELOA, ELOA2, ELOA3BP, ELOA3P, ELOB, ELOC, ELOF1, ELOVL1, ELOVL2, ELOVL3, ELOVL4, ELOVL5, ELOVL6, ELOVL7, ELP1, ELP2,
ELP3, ELP4, ELP5, ELP6, ELSPBP1, EMB, EMC1, EMC10, EMC2, EMC3, EMC4, EMC6, EMC7, EMC8, EMC9, EMCN, EMD, EME1, EME2, EMID1, EMILIN1, EMILIN2, EMILIN3, EML1, EML2,
EML3, EML4, EML5, EML6, EMP1, EMP2, EMP3, EMSY, EMX1, EN1, EN2, ENAH, ENC1, ENDOD1, ENDOG, ENDOU, ENDOV, ENG, ENGASE, ENHO, ENKD1, ENO1, ENO2, ENO3, ENO4,
ENOPH1, ENOSF1, ENOX1, ENOX2, ENPEP, ENPP1, ENPP2, ENPP3, ENPP4, ENPP5, ENPP6, ENPP7, ENSA, ENTHD1, ENTPD1, ENTPD2, ENTPD4, ENTPD5, ENTPD6, ENTPD7, ENTPD8, ENTR1, ENTREP1, ENTREP2, ENTREP3,
ENY2, EOGT, EOLA1, EOMES, EP300, EP400, EP400P1, EPAS1, EPB41, EPB41L1, EPB41L2, EPB41L3, EPB41L4A, EPB41L4B, EPB41L5, EPB42, EPC1, EPC2, EPCAM, EPCIP, EPCIP-AS1, EPDR1, EPG5, EPGN, EPHA1,
EPHA10, EPHA2, EPHA3, EPHA4, EPHA5, EPHA6, EPHA7, EPHA8, EPHB1, EPHB2, EPHB3, EPHB4, EPHB6, EPHX1, EPHX2, EPHX3, EPHX4, EPM2A, EPM2AIP1, EPN1, EPN2, EPN3, EPO, EPOP, EPOR,
EPPK1, EPRS1, EPS15, EPS15L1, EPS8, EPS8L1, EPS8L2, EPSTI1, EPX, EPYC, EQTN, ERAL1, ERAP1, ERAP2, ERBB2, ERBB3, ERBB4, ERBIN, ERC1, ERC2, ERCC1, ERCC2, ERCC3, ERCC4, ERCC5,
ERCC6, ERCC6L, ERCC6L2, ERCC8, EREG, ERF, ERG, ERG28, ERGIC1, ERGIC2, ERGIC3, ERH, ERI1, ERI2, ERI3, ERICH1, ERICH2, ERICH3, ERICH4, ERICH5, ERICH6B, ERLEC1, ERLIN1, ERLIN2, ERMAP,
ERMARD, ERMN, ERMP1, ERN1, ERN2, ERO1A, ERO1B, ERP29, ERP44, ERRFI1, ERV3-1, ERVFRD-1, ESAM, ESCO1, ESD, ESF1, ESM1, ESPL1, ESPN, ESPNL, ESR1, ESR2, ESRP1, ESRP2, ESRRA,
ESRRG, ESS2, ESYT1, ESYT2, ETAA1, ETF1, ETFA, ETFB, ETFBKMT, ETFDH, ETFRF1, ETHE1, ETNK1, ETNK2, ETNPPL, ETS1, ETS2, ETV1, ETV2, ETV3, ETV4, ETV5, ETV6, EVA1A, EVA1B,
EVA1C, EVC, EVC2, EVI2A, EVI2B, EVI5, EVI5L, EVL, EVPL, EVX1, EVX2, EWSR1, EXD1, EXD2, EXD3, EXO5, EXOC1, EXOC2, EXOC3, EXOC3-AS1, EXOC3L1, EXOC3L2, EXOC3L4, EXOC4, EXOC5,
EXOC6, EXOC6B, EXOC7, EXOC8, EXOG, EXOSC1, EXOSC10, EXOSC2, EXOSC3, EXOSC4, EXOSC5, EXOSC6, EXOSC7, EXOSC8, EXOSC9, EXPH5, EXT1, EXT2, EXTL1, EXTL2, EXTL3, EYA2, EYA3, EYA4, EZH1,
EZH2, EZR, F10, F11, F11R, F12, F13A1, F13B, F2, F2R, F2RL1, F2RL3, F2Z313, F2Z352, F2Z353, F3, F5, F5H2M6, F5H5A5, F5H898, F6X152, F7, F8, F8A2, F8WD29,
F8WDT6, F8WER4, F9, FAABTP, FAAH, FAAH2, FAAP100, FAAP20, FAAP24, FABP1, FABP12, FABP3, FABP4, FABP5, FABP6, FABP7, FADD, FADS1, FADS2, FADS3, FADS6, FAF1, FAF2, FAH, FAHD1,
FAHD2A, FAHD2B, FAIM, FAIM2, FAM107A, FAM107B, FAM110A, FAM110B, FAM110C, FAM110D, FAM111A, FAM114A1, FAM114A2, FAM117A, FAM117B, FAM120A, FAM120A2P, FAM120AOS, FAM120B, FAM120C, FAM124A, FAM124B, FAM131A, FAM131B, FAM131C,
FAM133B, FAM135A, FAM135B, FAM13A, FAM13B, FAM13C, FAM149A, FAM149B1, FAM151A, FAM151B, FAM153A, FAM153B, FAM153CP, FAM156A, FAM161A, FAM161B, FAM162A, FAM162B, FAM163A, FAM163B, FAM167A, FAM167A-AS1, FAM167B, FAM168A, FAM168B,
FAM169A, FAM169BP, FAM170A, FAM170B, FAM171A1, FAM171A2, FAM171B, FAM174A, FAM174B, FAM174C, FAM177A1, FAM177B, FAM178B, FAM180A, FAM180B, FAM181B, FAM182B, FAM184A, FAM184B, FAM185A, FAM186A, FAM186B, FAM187B, FAM193A, FAM193B,
FAM194C, FAM199X, FAM204A, FAM209A, FAM209B, FAM20A, FAM20B, FAM20C, FAM216A, FAM216B, FAM217A, FAM217B, FAM219A, FAM219B, FAM21D, FAM220A, FAM221A, FAM221B, FAM222A, FAM222B, FAM227A, FAM227B, FAM228B, FAM229B, FAM234A,
FAM234B, FAM241A, FAM241B, FAM24A, FAM24B, FAM25G, FAM27B, FAM27C, FAM30A, FAM32A, FAM3A, FAM3B, FAM3C, FAM43A, FAM43B, FAM47B, FAM47E, FAM50A, FAM50B, FAM53A, FAM53B, FAM53C, FAM76A, FAM76B, FAM78A,
FAM78B, FAM81A, FAM81B, FAM86B1, FAM86C1P, FAM89A, FAM89B, FAM8A1, FAM91A1, FAM9B, FAM9C, FAN1, FANCA, FANCB, FANCC, FANCE, FANCF, FANCG, FANCI, FANCL, FANCM, FANK1, FAP, FAR1, FAR2,
FARP1, FARP2, FARS2, FARSA, FARSB, FAS, FASLG, FASN, FASTK, FASTKD1, FASTKD2, FASTKD3, FASTKD4, FASTKD5, FAT1, FAT2, FAT3, FAT4, FAU, FAXC, FAXDC2, FBF1, FBH1, FBL, FBLIM1,
FBLN1, FBLN2, FBLN5, FBLN7, FBN1, FBN2, FBN3, FBP1, FBP2, FBRS, FBRSL1, FBXL12, FBXL13, FBXL14, FBXL15, FBXL16, FBXL17, FBXL18, FBXL19, FBXL2, FBXL20, FBXL22, FBXL3, FBXL4, FBXL5,
FBXL6, FBXL7, FBXL8, FBXL9P, FBXO10, FBXO11, FBXO15, FBXO16, FBXO2, FBXO21, FBXO22, FBXO24, FBXO25, FBXO27, FBXO28, FBXO3, FBXO30, FBXO31, FBXO32, FBXO33, FBXO34, FBXO36, FBXO38, FBXO4, FBXO41,
FBXO42, FBXO43, FBXO44, FBXO45, FBXO46, FBXO5, FBXO6, FBXO7, FBXO8, FBXO9, FBXW10, FBXW10B, FBXW11, FBXW12, FBXW2, FBXW4, FBXW5, FBXW7, FBXW8, FBXW9, FCAR, FCER1A, FCER1G, FCF1, FCGBP,
FCGR1A, FCGR1BP, FCGR2A, FCGR2B, FCGR3A, FCGR3B, FCGRT, FCHO1, FCHO2, FCHSD1, FCHSD2, FCMR, FCN1, FCN2, FCN3, FCRL1, FCRL2, FCRL3, FCRL4, FCRL5, FCRL6, FCRLA, FCRLB, FCSK, FDFT1,
FDPS, FDX1, FDXR, FECH, FEM1A, FEM1B, FEM1C, FEN1, FER, FER1L6, FERMT1, FERMT2, FERMT3, FERRY3, FES, FETUB, FEV, FEZ1, FEZ2, FFAR2, FFAR3, FFAR4, FGA, FGB, FGD1,
FGD2, FGD3, FGD4, FGD5, FGD6, FGF1, FGF10, FGF11, FGF12, FGF13, FGF14, FGF17, FGF19, FGF2, FGF3, FGF4, FGF5, FGF7, FGF9, FGFBP1, FGFBP2, FGFR1, FGFR1OP2, FGFR2, FGFR3,
FGFR4, FGFRL1, FGG, FGGY, FGL1, FGL2, FGR, FH, FHAD1, FHDC1, FHIP1A, FHIP1B, FHIP2A, FHIP2B, FHIT, FHL1, FHL2, FHL3, FHL5, FHOD1, FHOD3, FIBCD1, FIBIN, FIBP, FICD,
FIG4, FIGN, FIGNL1, FILIP1, FILIP1L, FIMP1, FIP1L1, FIRRM, FIS1, FITM1, FITM2, FIZ1, FJX1, FKBP10, FKBP11, FKBP14, FKBP15, FKBP1A, FKBP1B, FKBP1C, FKBP2, FKBP3, FKBP4, FKBP5, FKBP6,
FKBP7, FKBP8, FKBP9, FKRP, FKSG49, FKTN, FLACC1, FLAD1, FLCN, FLG, FLG2, FLI1, FLII, FLJ20373, FLJ22184, FLNA, FLNB, FLNC, FLOT1, FLOT2, FLRT1, FLRT2, FLRT3, FLT1, FLT3,
FLT3LG, FLT4, FLVCR1, FLVCR2, FLYWCH1, FLYWCH2, FMC1, FMN2, FMNL1, FMNL2, FMNL3, FMO1, FMO2, FMO3, FMO4, FMO5, FMOD, FMR1, FMR1NB, FN1, FN3K, FN3KRP, FNBP1, FNBP1L, FNBP4,
FNDC1, FNDC10, FNDC11, FNDC3A, FNDC3B, FNDC4, FNDC5, FNDC7, FNDC9, FNIP1, FNIP2, FNTA, FOCAD, FOLR1, FOLR2, FOLR3, FOS, FOSB, FOSL1, FOSL2, FOXA3, FOXC1, FOXD3, FOXD4, FOXD4L1,
FOXD4L3, FOXD4L4, FOXD4L5, FOXD4L6, FOXF1, FOXJ2, FOXJ3, FOXK1, FOXK2, FOXM1, FOXN1, FOXN2, FOXN3, FOXN4, FOXO1, FOXO3, FOXO4, FOXP1, FOXP2, FOXP4, FOXRED1, FOXRED2, FOXS1, FP15737, FPGS,
FPR1, FPR2, FPR3, FRA10AC1, FRAS1, FRAT1, FRAT2, FREM1, FREM2, FREM3, FRG1, FRG1BP, FRG2, FRG2B, FRG2C, FRK, FRMD1, FRMD3, FRMD4A, FRMD4B, FRMD5, FRMD6, FRMD7, FRMD8, FRMPD1,
FRMPD2, FRMPD4, FRRS1, FRRS1L, FRS2, FRS3, FRY, FRYL, FRZB, FSAF1, FSCN1, FSD1, FSD1L, FSD2, FSIP1, FSIP2, FST, FSTL1, FSTL3, FSTL4, FSTL5, FTCD, FTH1, FTL, FTO,
FTSJ1, FTSJ3, FUBP1, FUBP3, FUCA1, FUCA2, FUNDC1, FUNDC2, FUOM, FURIN, FUS, FUT2, FUT8, FUZ, FXN, FXR1, FXR2, FXYD2, FXYD3, FXYD5, FXYD6, FXYD7, FYB1, FYB2, FYCO1,
FYN, FYRD1, FYTTD1, FZD1, FZD10, FZD2, FZD3, FZD4, FZD5, FZD6, FZD7, FZD8, FZR1, G0S2, G2E3, G3BP1, G3BP2, G5E942, G5E958, G6PC1, G6PC3, G6PD, GAA, GAB1, GAB2,
GAB3, GAB4, GABARAP, GABARAPL2, GABARAPL3, GABBR2, GABPA, GABPB1, GABPB2, GABRA1, GABRA2, GABRA4, GABRA6, GABRB1, GABRB2, GABRB3, GABRD, GABRE, GABRG1, GABRG2, GABRG3, GABRP, GABRQ, GABRR2, GAD1,
GAD2, GADD45A, GADD45B, GADD45G, GADD45GIP1, GADL1, GAK, GAL, GAL3ST1, GAL3ST2, GAL3ST4, GALC, GALE, GALK1, GALK2, GALM, GALNS, GALNT1, GALNT10, GALNT11, GALNT12, GALNT13, GALNT14, GALNT15, GALNT16,
GALNT17, GALNT18, GALNT2, GALNT3, GALNT5, GALNT6, GALNT7, GALNT8, GALNTL6, GALP, GALR2, GALT, GAMT, GANAB, GANC, GAP43, GAPDH, GAPDHS, GAPT, GAPVD1, GAR1, GAREM1, GARIN1A, GARIN1B, GARIN2,
GARIN3, GARIN4, GARIN5A, GARIN5B, GARIN6, GARNL3, GARRE1, GARS1, GART, GAS1, GAS2L1, GAS2L2, GAS2L3, GAS6, GAS7, GASK1A, GASK1B, GATA1, GATA2, GATA3, GATA4, GATA6, GATAD1, GATAD2A, GATAD2B,
GATB, GATC, GATD1, GATD3, GATM, GBA1, GBA2, GBE1, GBF1, GBGT1, GBP1, GBP2, GBP3, GBP4, GBP5, GBP6, GBP7, GC, GCA, GCAT, GCC1, GCC2, GCDH, GCFC2, GCG,
GCGR, GCH1, GCHFR, GCK, GCKR, GCLC, GCLM, GCM1, GCN1, GCNA, GCNT1, GCNT2, GCNT3, GCNT4, GCNT7, GCOM1, GCSAML, GCSH, GDA, GDAP1, GDAP1L1, GDAP2, GDE1, GDF10, GDF11,
GDF15, GDF2, GDF3, GDF5, GDI1, GDI2, GDNF, GDPD1, GDPD2, GDPD3, GDPD5, GDPGP1, GEM, GEMIN2, GEMIN4, GEMIN5, GEMIN6, GEMIN7, GEMIN8, GEN1, GET1, GET3, GET4, GFAP, GFER,
GFI1, GFI1B, GFM1, GFM2, GFOD1, GFOD2, GFPT1, GFPT2, GFRA1, GFRA2, GFRA3, GFRAL, GFUS, GGA1, GGA2, GGA3, GGACT, GGCT, GGCX, GGH, GGN, GGNBP1, GGNBP2, GGPS1, GGT1,
GGT5, GGT6, GGT7, GHDC, GHITM, GHR, GHRHR, GHRL, GID4, GID8, GIGYF1, GIGYF2, GIMAP1, GIMAP2, GIMAP4, GIMAP5, GIMAP6, GIMAP7, GIMAP8, GIN1, GINM1, GINS1, GINS2, GINS3, GINS4,
GIP, GIPC1, GIPC2, GIPC3, GIPR, GIT1, GIT2, GJA1, GJA10, GJA4, GJA5, GJA9, GJB1, GJB2, GJB5, GJB6, GJC3, GJD2, GJD3, GJD4, GK, GK2, GK5, GKAP1, GLA
